microRNA set: Ppp1r18
Species: Mus musculus
Database: miEAA, NPInter mature

microRNAs (3):
mmu-miR-200b-3p, mmu-miR-200c-3p, mmu-miR-429-3p
